Organism: Candida albicans SC5314
Source: Gene Ontology annotations
Aspect: molecular function
Evidence codes: IBA biological aspect of ancestor; IEA electronic annotation

Genes annotated directly (4):
- RVB2: enables, IEA
- DLH1 (recombinase): enables, IEA; IBA
- SMC6 (DNA repair protein): enables, IEA
- RVB1: enables, IEA

Genes annotated directly: enables, IBA (6):
RAD16, RAD51, RAD57, CAALFM_C301790CA, CAALFM_C200350WA, CAALFM_C400460CA

Further genes annotated to more specific terms (51):
HMI1 DNA2 CAALFM_C305010CA CAALFM_C601850WA CDC47 MCM6 INO80 CAALFM_C204500WA CAALFM_C201240CA CAALFM_CR07910CA CAALFM_C208740WA MCM3 CAALFM_C107050CA MLH1 CAALFM_CR01790CA CAALFM_CR02970CA PIF1 CAALFM_CR00060CA CAALFM_C301310WA CAALFM_C204770WA CAALFM_C103260WA FUN30 RAD54 STH1 CAALFM_C107340WA
SGS1 CDC54 RFC3 MSH3 RFC5 RFC2 CAALFM_C103360WA MSH6 MSH2 PMS1 CDC46 SPO11 RAD3 ISW2 CAALFM_CR04120CA RDH54 CAALFM_C114050CA SNF2 TOP2 CAALFM_C204780WA CAALFM_C504640CA MPH1 MCM2 MLH3 SWR1
RFC4

GO term: ATP-dependent activity, acting on DNA
Catalytic activity that acts to modify DNA, driven by ATP hydrolysis.
Identifier: GO:0008094
Synonyms: adenosinetriphosphatase (DNA-dependent); ATPase activity, acting on DNA; ATPase, acting on DNA; DNA dependent ATPase activity; DNA-dependent adenosinetriphosphatase activity; DNA-dependent ATPase activity
Parent terms: is a catalytic activity, acting on DNA; is a ATP-dependent activity
Child terms with annotated genes: DNA helicase activity (22); DNA clamp loader activity (4); DNA topoisomerase type II (double strand cut, ATP-hydrolyzing) activity (2); DNA translocase activity (2); DNA/RNA helicase activity (4); ATP-dependent protein-DNA unloader activity (2); ATP-dependent chromatin remodeler activity (21); ATP-dependent DNA damage sensor activity (8)
